Organism: Homo sapiens
Source: miEAA, NPInter mature

microRNAs (2):
hsa-miR-217-5p, hsa-miR-371a-3p

microRNA set: LL22NC03-N27C7.1
